# OR2J3

Organism: Homo sapiens
Source: miEAA, miRTarBase mature

microRNAs (2):
- hsa-miR-335-5p
- hsa-miR-26b-5p
